Organism: Xenopus laevis
Source: Gene Ontology annotations
Aspect: biological process
Evidence codes: ISS sequence or structural similarity

Genes annotated directly (1):
- gck.L (glucokinase (hexokinase 4) L homeolog): acts upstream of or within, ISS

GO term: negative regulation of gluconeogenesis
Any process that stops, prevents, or reduces the frequency, rate or extent of gluconeogenesis.
Identifier: GO:0045721
Synonyms: down regulation of gluconeogenesis; down-regulation of gluconeogenesis; downregulation of gluconeogenesis
Parent terms: is a regulation of gluconeogenesis; is a negative regulation of biosynthetic process; is a negative regulation of carbohydrate metabolic process; is a negative regulation of small molecule metabolic process
Regulates: negatively regulates gluconeogenesis
